GO term: DNA topoisomerase type I (single strand cut, ATP-independent) activity
Species: Aspergillus nidulans FGSC A4
Database: Gene Ontology annotations
Description: Catalysis of a DNA topological transformation by transiently cleaving one DNA strand at a time to allow passage of another strand; changes the linking number by +1 per catalytic cycle.
Identifier: GO:0003917
Synonyms: type I DNA topoisomerase activity; type I topoisomerase activity
Parent terms: is a DNA topoisomerase activity
Aspect: molecular function
Evidence codes: IBA biological aspect of ancestor; IDA direct assay; IEA electronic annotation

Genes annotated directly (2):
- ANIA_00253 (DNA topoisomerase 1): enables, IDA PMID:9174366; IBA; IEA
- ANIA_04555 (DNA topoisomerase 3): enables, IBA; IEA
